RERF-LC-KJ
Homo sapiens, Harmonizome dataset COSMIC Cell Line Gene CNV Profiles

A immortal human cell line cell that has the characteristics: Japanese lung adenocarcinoma, highly metastatic in SCID mice. Also refer to RCB0444 RCRF-LC-AI. Cell growth is slow. (Cell Line Ontology, CLO_0050047)

Set type: cell line
Association: gene-cell line associations by copy number variation of gene across cell lines
Measurement: copy number variation by microarray

Low copy number (1):
CES1P1
